Organism: Macaca mulatta
Source: Gene Ontology annotations
Aspect: biological process
Evidence codes: IEA electronic annotation

Genes annotated directly (1):
- PWWP2A (PWWP domain containing 2A): involved in, IEA

GO term: regulation of transcriptional start site selection at RNA polymerase II promoter
Any process that modulates the rate, frequency or extent of a process involved in the selection of the specific location within the template strand of an RNA polymerase II promoter for hybridization of the cognate ribonucleotides and formation of first phosphodiester bond within the nascent transcript.
Identifier: GO:0001178
Synonyms: regulation of transcription start site selection at RNA polymerase II promoter
Parent terms: is a regulation of transcription, start site selection; is a regulation of transcription initiation by RNA polymerase II
Regulates: regulates transcriptional start site selection at RNA polymerase II promoter
